phosphatidylglycerophosphatase activity (GO:0008962)
Homo sapiens, miEAA, GO Annotations indirect mature

microRNAs (4):
hsa-miR-1-3p hsa-miR-186-5p hsa-miR-375-3p hsa-miR-744-5p
